Cell type: Stromal cells, Heart
Species: Homo sapiens
Database: singleCellBase
Subtypes: Valve-derived stromal cells (vdsc)
Papers: Cell-Type Transcriptome Atlas of Human Aortic Valves Reveal Cell Heterogeneity and Endothelial to Mesenchymal Transition Involved in Calcific Aortic Valve Disease
Tissue: Heart

Markers, PMID 33086873 (6):
- LUM (lumican)
- MT1A (metallothionein 1A)
- RPL17 (ribosomal protein L17)
- SOX4 (SRY-box transcription factor 4)
- CMSS1 (cms1 ribosomal small subunit homolog)
- CCL20 (C-C motif chemokine ligand 20)
